Disease: focal segmental glomerulosclerosis
Species: Drosophila melanogaster
Database: Alliance of Genome Resources disease annotations
Description: A clinicopathological syndrome or diagnostic term for a type of glomerular injury that has multiple causes, primary or secondary. Clinical features include PROTEINURIA, reduced GLOMERULAR FILTRATION RATE, and EDEMA. Kidney biopsy initially indicates focal segmental glomerular consolidation (hyalinosis) or scarring which can progress to globally sclerotic glomeruli leading to eventual KIDNEY FAILURE.
Identifier: DOID:1312
Synonyms: FGS; focal glomerular sclerosis; Focal Glomerulosclerosis; Focal Sclerosing Glomerulonephritides; Focal Sclerosing Glomerulonephritis; FSGS
Parent terms: is a glomerulosclerosis
Child terms with annotated genes: nephrotic syndrome type 2 (2); focal segmental glomerulosclerosis 1 (3); focal segmental glomerulosclerosis 5 (1); focal segmental glomerulosclerosis 7 (1); focal segmental glomerulosclerosis 8 (2); focal segmental glomerulosclerosis 9 (1); focal segmental glomerulosclerosis 3 (1)
Evidence codes: IEA electronic annotation

Associated genes (42):
- Spn47C (Serpin 47C): marker via orthology, IEA based on Agt (Rno)
- hh (hedgehog): marker via orthology, IEA based on SHH (Hsa)
- CG4461 (uncharacterized protein): marker via orthology, IEA based on HSPB1 (Hsa)
- CG18641 (uncharacterized protein): marker via orthology, IEA based on Lpl (Rno)
- Spn53F (Serpin 53F): marker via orthology, IEA based on Agt (Rno)
- Actn (alpha actinin): implicated via orthology, IEA based on ACTN4 (Hsa)
- Spn43Aa (Serpin 43Aa): marker via orthology, IEA based on Agt (Rno)
- Spn38F (Serpin 38F): marker via orthology, IEA based on Agt (Rno)
- Pp2B-14D (Protein phosphatase 2B at 14D): marker via orthology, IEA based on PPP3CA (Hsa), PPP3CB (Hsa)
- CanA1 (Calcineurin A1): marker via orthology, IEA based on PPP3CB (Hsa)
- CG13133 (uncharacterized protein): marker via orthology, IEA based on HSPB1 (Hsa)
- Spn28B (Serpin 28B): marker via orthology, IEA based on Agt (Rno)
- Su(var)2-10 (Suppressor of variegation 2-10): marker via orthology, IEA based on Pias1 (Rno)
- RapGAP1 (Rap GTPase activating protein 1): marker via orthology, IEA based on RAP1GAP (Hsa)
- CG34448 (uncharacterized protein): implicated via orthology, IEA based on Lipc (Rno)
- LpR2 (Lipophorin receptor 2): marker via orthology, IEA based on Vldlr (Rno)
- Kdm3 (Lysine demethylase 3): implicated via orthology, IEA based on Hr (Rno)
- CG5162 (uncharacterized protein): marker via orthology, IEA based on Lpl (Rno)
- Spn28F (Serpin 28F): marker via orthology, IEA based on Agt (Rno)
- Spn55B (Serpin 55B): marker via orthology, IEA based on Agt (Rno)
- Spn28Da (Serpin 28Da): marker via orthology, IEA based on Agt (Rno)
- Spn42Dd (Serpin 42Dd): marker via orthology, IEA based on Agt (Rno)
- nec (necrotic): marker via orthology, IEA based on Agt (Rno)
- Spn28Dc (Serpin 28Dc): marker via orthology, IEA based on Serpine1 (Rno)
- Csas (CMP-sialic acid synthase): implicated via orthology, IEA based on Cmas (Mmu)
- CG6431 (uncharacterized protein): marker via orthology, IEA based on Lpl (Rno)
- cindr (CIN85 and CD2AP related): implicated via orthology, IEA based on CD2AP (Hsa)
- LpR1 (Lipophorin receptor 1): marker via orthology, IEA based on Vldlr (Rno)
- CG5665 (uncharacterized protein): marker via orthology, IEA based on Lpl (Rno)
- CG13282 (uncharacterized protein): marker via orthology, IEA based on Lpl (Rno)
- Spn88Ea (Serpin 88Ea): marker via orthology, IEA based on Agt (Rno)
- Spn27A (Serpin 27A): marker via orthology, IEA based on Agt (Rno)
- l(2)efl (lethal (2) essential for life): marker via orthology, IEA based on HSPB1 (Hsa)
- CanA-14F (Calcineurin A at 14F): marker via orthology, IEA based on PPP3CA (Hsa), PPP3CB (Hsa)
- Sec6 (Secretory 6): implicated via orthology, IEA based on Tnfaip2 (Mmu)
- Spn31A (Serpin 31A): marker via orthology, IEA based on Agt (Rno)
- Tmem63 (Transmembrane protein 63): marker via orthology, IEA based on TMEM63C (Hsa)
- Spn42Dc (Serpin 42Dc): marker via orthology, IEA based on Agt (Rno)
- Arp3 (Actin-related protein 3): marker via orthology, IEA based on Actr3 (Rno)
- CG18258 (uncharacterized protein): marker via orthology, IEA based on Lpl (Rno)
- Spn88Eb (Serpin 88Eb): marker via orthology, IEA based on Agt (Rno)
- CG10163 (uncharacterized protein): marker via orthology, IEA based on Lpl (Rno)

Further genes annotated to more specific terms (9):
- Acer (Angiotensin-converting enzyme-related)
- Ance (Angiotensin converting enzyme)
- AnxB9 (Annexin B9)
- CG30183 (uncharacterized protein)
- CG42540 (uncharacterized protein)
- crb (crumbs)
- form3 (formin 3)
- scra (scraps)
- sv (shaven)
